Organism: Mus musculus
Source: Gene Ontology annotations
Aspect: molecular function
Evidence codes: EXP inferred from experiment; IBA biological aspect of ancestor; IEA electronic annotation; ISO sequence orthology; ISS sequence or structural similarity

Genes annotated directly (1):
- Slc5a7 (solute carrier family 5 (choline transporter), member 7): enables, EXP PMID:11709061; EXP PMID:15173594; ISO; ISS; 2 more

GO term: choline:sodium symporter activity
Enables the transfer of a solute or solutes from one side of a membrane to the other according to the reaction: choline(out) + Na+(out) = choline(in) + Na+(in).
Identifier: GO:0005307
Synonyms: sodium/choline symporter activity
Parent terms: is a choline transmembrane transporter activity; is a solute:sodium symporter activity
